Organism: Xenopus tropicalis
Source: Alliance of Genome Resources disease annotations
Evidence codes: IEA electronic annotation

Associated genes (2):
- tor1b (torsin family 1, member B (torsin B)): implicated via orthology, IEA based on Tor1a (Mmu)
- tor1a (torsin family 1, member A (torsin A)): implicated via orthology, IEA based on Tor1a (Mmu)

Further genes annotated to more specific terms (5):
- ano3 (anoctamin 3)
- mhc2-dab (major histocompatibility complex, class II, DA beta)
- drd5 (dopamine receptor D5)
- taf1 (TATA-box binding protein associated factor 1)
- fbxo7 (F-box protein 7)

Disease: focal dystonia
A dystonia that is localized to a specific part of the body.
Identifier: DOID:0050836
Synonyms: focal dystonias; focal dystonia, task-specific; FTSD; Musician's Dystonia; occupational cramp; occupational dystonia
Parent terms: is a dystonia
Child terms with annotated genes: cervical dystonia (1); dystonia 24 (1); X-linked dystonia-parkinsonism (1); blepharospasm (2)
